hsa-miR-29a-3p
Homo sapiens, Harmonizome dataset MiRTarBase microRNA Targets

Link: http://mirtarbase.mbc.nctu.edu.tw/php/detail.php?mirtid=MIRT006552
Set type: microRNA
Association: target gene-microRNA associations from low-throughput or high-throughput microRNA targeting studies
Measurement: association by data aggregation

Genes (72):
- CDC42 (cell division cycle 42)
- EIF3E (eukaryotic translation initiation factor 3 subunit E)
- CCT4 (chaperonin containing TCP1 subunit 4)
- SFRP2 (secreted frizzled related protein 2)
- FGB (fibrinogen beta chain)
- TNFAIP3 (TNF alpha induced protein 3)
- SARS1 (seryl-tRNA synthetase 1)
- DICER1 (dicer 1, ribonuclease III)
- NAV3 (neuron navigator 3)
- SYNCRIP (synaptotagmin binding cytoplasmic RNA interacting protein)
- CCDC14 (coiled-coil domain containing 14)
- BCL7A (BAF chromatin remodeling complex subunit BCL7A)
- DAG1 (dystroglycan 1)
- AGO1 (argonaute RISC component 1)
- COL4A1 (collagen type IV alpha 1 chain)
- HBP1 (HMG-box transcription factor 1)
- FAM133A (family with sequence similarity 133 member A)
- BCAP31 (B cell receptor associated protein 31)
- IMPDH1 (inosine monophosphate dehydrogenase 1)
- CPEB3 (cytoplasmic polyadenylation element binding protein 3)
- PXDN (peroxidasin)
- S100B (S100 calcium binding protein B)
- KREMEN2 (kringle containing transmembrane protein 2)
- DIABLO (diablo IAP-binding mitochondrial protein)
- PTEN (phosphatase and tensin homolog)
- GAREM2 (GRB2 associated regulator of MAPK1 subtype 2)
- PIK3R1 (phosphoinositide-3-kinase regulatory subunit 1)
- ZFP91 (ZFP91 zinc finger protein, atypical E3 ubiquitin ligase)
- OAZ1 (ornithine decarboxylase antizyme 1)
- RPS4X (ribosomal protein S4 X-linked)
- CDK6 (cyclin dependent kinase 6)
- FGG (fibrinogen gamma chain)
- RRAGC (Ras related GTP binding C)
- SP2 (Sp2 transcription factor)
- NASP (nuclear autoantigenic sperm protein)
- BCL2 (BCL2 apoptosis regulator)
- BACE1 (beta-secretase 1)
- FGA (fibrinogen alpha chain)
- HUWE1 (HECT, UBA and WWE domain containing E3 ubiquitin protein ligase 1)
- C1QTNF6 (C1q and TNF related 6)
- TRIM63 (tripartite motif containing 63)
- RCC1L (RCC1 like)
- RPS6KA3 (ribosomal protein S6 kinase A3)
- DKK1 (dickkopf Wnt signaling pathway inhibitor 1)
- MCL1 (MCL1 apoptosis regulator, BCL2 family member)
- ABL1 (ABL proto-oncogene 1, non-receptor tyrosine kinase)
- COL4A2 (collagen type IV alpha 2 chain)
- MYCN (MYCN proto-oncogene, bHLH transcription factor)
- DNMT3B (DNA methyltransferase 3 beta)
- CRKL (CRK like proto-oncogene, adaptor protein)
- MT-CYB (mitochondrially encoded cytochrome b)
- TET1 (tet methylcytosine dioxygenase 1)
- DNMT3A (DNA methyltransferase 3 alpha)
- PPT1 (palmitoyl-protein thioesterase 1)
- TGFB3 (transforming growth factor beta 3)
- SPARC (secreted protein acidic and cysteine rich)
- CPEB4 (cytoplasmic polyadenylation element binding protein 4)
- PPP1R13B (protein phosphatase 1 regulatory subunit 13B)
- POLD3 (DNA polymerase delta 3, accessory subunit)
- RAN (RAN, member RAS oncogene family)
- ITGA11 (integrin subunit alpha 11)
- PAN2 (poly(A) specific ribonuclease subunit PAN2)
- LPL (lipoprotein lipase)
- RET (ret proto-oncogene)
- HNRNPM (heterogeneous nuclear ribonucleoprotein M)
- CD276 (CD276 molecule)
- ADAMTS9 (ADAM metallopeptidase with thrombospondin type 1 motif 9)
- PPM1D (protein phosphatase, Mg2+/Mn2+ dependent 1D)
- ITIH5 (inter-alpha-trypsin inhibitor heavy chain 5)
- GLUL (glutamate-ammonia ligase)
- KMT5C (lysine methyltransferase 5C)
- PHETA2 (PH domain containing endocytic trafficking adaptor 2)
